# blood circulation

Organism: Xenopus tropicalis
Source: Gene Ontology annotations
Aspect: biological process
Evidence codes: IEA electronic annotation

The flow of blood through the body of an animal, enabling the transport of nutrients to the tissues and the removal of waste products.

Genes annotated directly (3):
- ednra (endothelin receptor type A): acts upstream of or within, IEA
- ednrb (endothelin receptor type B): acts upstream of or within, IEA
- ednrb2 (endothelin receptor B subtype 2): acts upstream of or within, IEA

Further genes annotated to more specific terms (89):
scn4b, adm, scn1a, tnni3, adra1d, avpr2, LOC100485637, prcp, oxtr, hrh1, htr1d, adrb1, adra2c, gper1, lnpep, sgcz, bmpr2, glp1r, scn3a, tnnt2, npff, kcne1, agtr2, LOC100496654, myl4,
csrp3, scn2a, myl3, uts2, uts2b, edn2, plvap, tcap, avpr2c, scn4a, adora2b, avpr1a, myl2, uts2rl3, rangrf, tnni1.2, uts2rl2, tac3, edn3, enpep, LOC101733812, tbxa2r, htr1a, corin, tjp2,
LOC116412276, htr7, snta1, bdkrb2, myl7, scn3b, htr7l, drd1, scn1b, ren, agtrap, adrb2, sgcg, trdn, scn5a, uts2rl, adra1a, tnni1, adra1b, agt, anpep, scn8a, ace, scn2b, hrh2,
htr2b, agtr1, tjp1, avpr1b, uts2r, actc1, sgcd, tnni2, id2, tjp3, edn1, ace2, nppb, htr1b

Identifier: GO:0008015
Parent terms: is a circulatory system process
Child terms with annotated genes: regulation of blood pressure (39); regulation of vascular permeability (5); heart contraction (31); blood vessel diameter maintenance (40)
